Organism: Homo sapiens
Source: Gene Ontology annotations
Aspect: biological process
Evidence codes: IEA electronic annotation

Genes annotated directly (1):
- ECT2 (epithelial cell transforming 2): involved in, IEA

GO term: regulation of cytokinesis, actomyosin contractile ring assembly
Any process that modulates the frequency, rate or extent of cytokinesis, actomyosin contractile ring assembly.
Identifier: GO:2000431
Synonyms: regulation of contractile ring assembly
Parent terms: is a regulation of cytokinetic process; is a regulation of cellular component biogenesis; is a regulation of actomyosin structure organization
Regulates: regulates actomyosin contractile ring assembly
